# substance P catabolic process

Organism: Gallus gallus
Source: Gene Ontology annotations
Aspect: biological process
Evidence codes: IEA electronic annotation; ISS sequence or structural similarity

The chemical reactions and pathways resulting in the breakdown of the neuropeptide substance P.

Genes annotated directly (2):
- ACE (angiotensin I converting enzyme): involved in, ISS
- ECE1 (endothelin converting enzyme 1): involved in, IEA

Identifier: GO:0010814
Parent terms: is a neuropeptide catabolic process
